Organism: Homo sapiens
Source: Harmonizome dataset GeneRIF Biological Term Annotations
Set type: biological term
Association: gene-biological term associations from literature-supported statements describing functions of genes
Measurement: association by literature curation

Genes (7):
APC, CXCR4, CYP1A1, DDX1, HSD17B4, RASSF1, TP53

Set: nonseminoma
